Organism: Escherichia coli K-12
Source: Gene Ontology annotations
Aspect: molecular function
Evidence codes: IDA direct assay; IEA electronic annotation

Genes annotated directly (3):
- ybfF (esterase): enables, IDA PMID:15808744
- entH (proofreading thioesterase in enterobactin biosynthesis): enables, IDA PMID:19193103; IEA
- ybgC (esterase/thioesterase): enables, IDA PMID:15808744; IEA

Genes annotated directly: enables, IEA (4):
menI, yciA, hchA, paaI

Further genes annotated to more specific terms (11):
- caiE (putative transferase CaiE)
- fadM (long-chain acyl-CoA thioesterase FadM)
- frmB
- gloB
- gloC
- paaY (2-hydroxycyclohepta-1,4,6-triene-1-carboxyl-CoA thioesterase)
- scpC (propionyl-CoA:succinate CoA transferase)
- tesA (multifunctional acyl-CoA thioesterase I and protease I and lysophospholipase L1)
- tesB (acyl-CoA thioesterase II)
- yeiG
- yigI (acyl-CoA thioesterase YigI)

GO term: thiolester hydrolase activity
Catalysis of the reaction: RCO-SR' + H2O = RCOOH + HSR'. This reaction is the hydrolysis of a thiolester bond, an ester formed from a carboxylic acid and a thiol (i.e., RCO-SR'), such as that found in acetyl-coenzyme A.
Identifier: GO:0016790
Synonyms: thiolesterase activity
Parent terms: is a hydrolase activity, acting on ester bonds
Child terms with annotated genes: hydroxyacylglutathione hydrolase activity (3); acyl-CoA hydrolase activity (12); fatty acyl-[ACP] hydrolase activity (1); S-formylglutathione hydrolase activity (2)
